Organism: Candidozyma auris
Source: Gene Ontology annotations
Aspect: biological process
Evidence codes: IEA electronic annotation

Genes annotated directly (2):
- B9J08_005516: acts upstream of or within, IEA
- CJI97_005598: acts upstream of or within, IEA

Further genes annotated to more specific terms (23):
CJI97_005329, CJI97_002234, B9J08_003840, CJI97_003855, B9J08_000273, CJI97_003017, B9J08_002185, CJI97_003537, CJI97_003954, CJI97_003913, B9J08_000789, CJI97_000465, CJI97_002305, CJI97_000379, CJI97_001216, B9J08_002043, CJI97_003604, CJI97_000274, CJI97_001913, CJI97_003946, CJI97_005123, CJI97_001597, B9J08_003882

GO term: aromatic amino acid metabolic process
The chemical reactions and pathways involving aromatic amino acid family, amino acids with aromatic ring (phenylalanine, tyrosine, tryptophan).
Identifier: GO:0009072
Synonyms: aromatic amino acid family metabolic process; aromatic amino acid family metabolism
Parent terms: is a amino acid metabolic process; is a carboxylic acid metabolic process
Child terms with annotated genes: aromatic amino acid biosynthetic process (20); aromatic amino acid catabolic process (3)
